TG(18:4(6Z,9Z,12Z,15Z)/16:0/22:5(7Z,10Z,13Z,16Z,19Z))
Homo sapiens, Harmonizome dataset HMDB Metabolites of Enzymes

Link: http://www.hmdb.ca/metabolites/HMDB55372
Set type: metabolite
Association: protein-metabolite associations by manual literature curation
Measurement: association by literature curation

Genes (34):
APOA1 APOA4 APOA5 APOB APOC3 APOE CD36 CEL CES1 CETP CPT1A CPT1B CPT2 DGAT1 DGAT2 LIPA LIPC LIPE LIPF LIPG LPL MGLL MOGAT1 MOGAT2 MOGAT3
MTTP P4HB PLB1 PNLIP PNLIPRP1 PNLIPRP2 PNPLA3 PNPLA4 SLC27A1
